Sousa chinensis: curated Gene Ontology annotations
Source: UniProt-GOA
Evidence codes: ISS sequence or structural similarity

mitochondrial inner membrane (cellular component, GO:0005743)
- MT-CYB (Cytochrome b): located in, ISS
